# Cercopithecine alphaherpesvirus 2 capsid triplex subunit 2 (gene: UL18)

Organism: Homo sapiens
Source: Enrichr library Virus-Host PPI P-HIPSTer 2020
Set type: human proteins that interact, or are predicted to interact, with a virus or viral protein
Resource: http://phipster.org/

Genes (10):
- YWHAE (tyrosine 3-monooxygenase/tryptophan 5-monooxygenase activation protein epsilon)
- YWHAQ (tyrosine 3-monooxygenase/tryptophan 5-monooxygenase activation protein theta)
- YWHAZ (tyrosine 3-monooxygenase/tryptophan 5-monooxygenase activation protein zeta)
- PAICS (phosphoribosylaminoimidazole carboxylase and phosphoribosylaminoimidazolesuccinocarboxamide synthase)
- STAT1 (signal transducer and activator of transcription 1)
- GRB2 (growth factor receptor bound protein 2)
- SRC (SRC proto-oncogene, non-receptor tyrosine kinase)
- YWHAG (tyrosine 3-monooxygenase/tryptophan 5-monooxygenase activation protein gamma)
- ESR1 (estrogen receptor 1)
- STAT3 (signal transducer and activator of transcription 3)
